# pyrimidine nucleobase biosynthetic process

Organism: Candida parapsilosis CDC317
Source: Gene Ontology annotations
Aspect: biological process
Evidence codes: IEA electronic annotation

The chemical reactions and pathways resulting in the formation of pyrimidine nucleobases, 1,3-diazine, organic nitrogenous bases.

Genes annotated directly (1):
- URA4 (dihydroorotase): acts upstream of or within, IEA

Further genes annotated to more specific terms (1):
- CPA1 (carbamoyl-phosphate synthase (glutamine-hydrolyzing))

Identifier: GO:0019856
Synonyms: pyrimidine base anabolism; pyrimidine base biosynthesis; pyrimidine base biosynthetic process; pyrimidine base formation; pyrimidine base synthesis
Parent terms: is a pyrimidine nucleobase metabolic process; is a nucleobase biosynthetic process; is a pyrimidine-containing compound biosynthetic process
Child terms with annotated genes: 'de novo' pyrimidine nucleobase biosynthetic process (1)
